dipeptidase activity
Mus musculus, Gene Ontology annotations

Catalysis of the hydrolysis of a dipeptide.

Identifier: GO:0016805
Parent terms: is a exopeptidase activity
Child terms with annotated genes: metallodipeptidase activity (9); proline dipeptidase activity (1)
Aspect: molecular function
Evidence codes: EXP inferred from experiment; IBA biological aspect of ancestor; IDA direct assay; IEA electronic annotation; IMP mutant phenotype; ISO sequence orthology

Genes annotated directly (10):
- Cndp1 (carnosine dipeptidase 1): enables, IDA PMID:24891507; IBA; ISO PMID:12473676; ISO PMID:24891507
- Cndp2 (CNDP dipeptidase 2): enables, EXP PMID:15749831; IDA PMID:198184; IDA PMID:204065; EXP PMID:31587987; 7 more
- Dpep1 (dipeptidase 1): enables, IDA PMID:12738806; IMP PMID:31442408; IEA; IBA; 1 more
- Dpep2 (dipeptidase 2): enables, IDA PMID:12738806; IEA; IBA; ISO
- Dpep3 (dipeptidase 3): enables, IDA PMID:12738806
- Folh1 (folate hydrolase 1): enables, IDA PMID:21908619
- Pm20d2 (peptidase M20 domain containing 2): enables, IDA PMID:24891507; IEA; IBA; ISO PMID:24891507
- Scrn1 (secernin 1): enables, IEA
- Scrn2 (secernin 2): enables, IEA
- Scrn3 (secernin 3): enables, IEA

Shown not to apply (1):
- Dpep3 : enables, IDA PMID:32325220; IBA

Further genes annotated to more specific terms (6):
Ace, Adam10, Adam17, Cpq, Mep1a, Pepd
